Set: GOBP_REGULATION_OF_SULFUR_METABOLIC_PROCESS
Species: Mus musculus
Database: MSigDB 2026.2.Mm, GO biological process
Description: regulation of sulfur metabolic process
Exact source: GO:0042762

Members (16):
Eif2ak3, Nfe2l2, Pdpr, Lrrc58, Snca, Bckdk, Pdk2, Sp1, Pgk1, Pdk4, Slc7a11, Pdk1, Pdp1, Sirt4, Tpk1, Pdk3
